fatty acid elongation
Caenorhabditis elegans, Gene Ontology annotations

The elongation of a fatty acid chain by the sequential addition of two-carbon units.

Identifier: GO:0030497
Parent terms: is a fatty acid biosynthetic process
Child terms with annotated genes: fatty acid elongation, saturated fatty acid (9); fatty acid elongation, unsaturated fatty acid (9)
Aspect: biological process
Evidence codes: IBA biological aspect of ancestor; IMP mutant phenotype

Genes annotated directly (1):
- fat-2 (Delta(12) fatty acid desaturase fat-2;Fatty acid desaturase): involved in, IMP PMID:11972048

Genes annotated directly: involved in, IBA (7):
- hpo-8 (Very-long-chain (3R)-3-hydroxyacyl-CoA dehydratase hpo-8)
- let-767 (Very-long-chain 3-oxooacyl-coA reductase let-767)
- R10E4.9 (Very-long-chain (3R)-3-hydroxyacyl-CoA dehydratase)
- stdh-1 (Putative steroid dehydrogenase 1)
- stdh-2 (Putative steroid dehydrogenase 2)
- stdh-3 (Putative steroid dehydrogenase 3)
- stdh-4 (Putative steroid dehydrogenase 4;Steroid dehydrogenase)

Further genes annotated to more specific terms (9):
- elo-4 (Putative fatty acid elongase 4)
- elo-5 (Long chain fatty acid elongase 5)
- elo-2 (Long chain fatty acid elongase 2)
- elo-7 (Elongation of very long chain fatty acids protein)
- elo-8 (Elongation of very long chain fatty acids protein;Very-long-chain 3-oxoacyl-CoA synthase)
- elo-3 (Putative fatty acid elongase 3)
- elo-1 (Long chain fatty acid elongase 1)
- elo-6 (Long chain fatty acid elongase 6)
- elo-9 (Elongation of very long chain fatty acids protein)
